SJ000001516
Homo sapiens, DGIdb

Targets (7):
- ATXN2 (ataxin 2): DTC
- FEN1 (flap structure-specific endonuclease 1): DTC
- IDH1 (isocitrate dehydrogenase (NADP(+)) 1): DTC
- POLB (DNA polymerase beta): DTC
- POLI (DNA polymerase iota): DTC
- SMAD3 (SMAD family member 3): DTC
- WRN (WRN RecQ like helicase): DTC
